Organism: Homo sapiens
Source: Harmonizome dataset GO Biological Process Annotations 2023
Set type: biological process
Association: gene-biological process associations from curated gene annotations
Measurement: association by literature curation

Genes (26):
ACAA2 LBR G6PD HMGCR ARV1 ACLY DHCR7 HMGCS1 PMVK HSD17B7 PLPP6 CYP51A1 MSMO1 NSDHL INSIG2 DHCR24 FDFT1 MVD MVK NPC1L1 GLB1 INSIG1 LSS TM7SF2 SC5D
CES1

Gene set: cholesterol biosynthetic process
The chemical reactions and pathways resulting in the formation of cholesterol, cholest-5-en-3 beta-ol, the principal sterol of vertebrates and the precursor of many steroids, including bile acids and steroid hormones. (Gene Ontology, GO_0006695)
Link: http://amigo.geneontology.org/amigo/term/GO_0006695
